Organism: Homo sapiens
Source: GTRD 20.06 (part 4 of 4)
Method: at least one ChIP-seq meta-cluster of the factor in the promoter, -1000 to +100 bp from the transcription start site

Bound genes, continued:
RNU5A-8P, RNU5B-1, RNU5D-1, RNU5E-1, RNU5E-4P, RNU5E-6P, RNU5F-1, RNU6-1276P, RNU6-1309P, RNU6-2, RNU6-323P, RNU6-433P, RNU6-563P, RNU6-599P, RNU6-7, RNU6-728P, RNU6-781P, RNU6-8, RNU6-9, RNU6-927P, RNU6-92P, RNU6-992P, RNU7-1, RNU7-160P, RNU7-27P,
RNVU1-14, RNVU1-15, RNVU1-19, RNVU1-2, RNVU1-21, RNVU1-22, RNVU1-24, RNVU1-26, RNVU1-27, RNVU1-28, RNVU1-2A, RNVU1-3, RNVU1-31, RNVU1-34, RNVU1-4, RNVU1-6, RNVU1-7, RNY1, RO60, ROBO1, ROCK1P1, ROCK2, ROGDI, ROMO1, ROR1,
RORA, RORA-AS1, RP2, RPA2, RPA3, RPAIN, RPAP1, RPAP2, RPAP3, RPE, RPF1, RPF2, RPH3A, RPH3AL, RPL10, RPL10A, RPL10P15, RPL11, RPL12, RPL13, RPL13A, RPL13P5, RPL14, RPL15, RPL17,
RPL17-C18orf32, RPL18, RPL18A, RPL19, RPL21, RPL21P43, RPL22, RPL22L1, RPL23, RPL23A, RPL23AP21, RPL23AP8, RPL23AP82, RPL23AP85, RPL24, RPL26, RPL26L1, RPL26L1-AS1, RPL27, RPL27A, RPL28, RPL29, RPL3, RPL30, RPL31,
RPL31P24, RPL32, RPL34, RPL34-DT, RPL35, RPL35A, RPL36, RPL36A, RPL36A-HNRNPH2, RPL36AL, RPL37, RPL37A, RPL37A-DT, RPL38, RPL39, RPL3L, RPL4, RPL41, RPL5, RPL6, RPL7, RPL7A, RPL7L1, RPL7P44, RPL8,
RPL9, RPLP0, RPLP1, RPLP2, RPN1, RPN2, RPP21, RPP25L, RPP30, RPP40, RPPH1, RPRD1A, RPRD1B, RPRD2, RPS10, RPS10-NUDT3, RPS11, RPS12, RPS13, RPS14, RPS15, RPS15A, RPS16, RPS17, RPS18,
RPS19, RPS19BP1, RPS2, RPS20, RPS20P28, RPS21, RPS21-DT, RPS23, RPS24, RPS25, RPS26, RPS27, RPS27A, RPS27L, RPS28, RPS29, RPS2P46, RPS3, RPS3A, RPS4X, RPS4Y1, RPS5, RPS6, RPS6KA1, RPS6KA3,
RPS6KA5, RPS6KB1, RPS6KB2, RPS6KL1, RPS7, RPS8, RPS9, RPSA, RPSAP31, RPSAP54, RPTOR, RPUSD2, RPUSD3, RPUSD4, RRAGA, RRAGB, RRAGC, RRAGC-DT, RRAS, RRBP1, RREB1, RRM1, RRM2, RRN3, RRP1,
RRP12, RRP15, RRP1B, RRP36, RRP7A, RRP7BP, RRP8, RRP9, RRS1, RRS1-DT, RSAD1, RSBN1, RSBN1L, RSF1, RSL1D1, RSL24D1, RSPH14, RSPH3, RSPRY1, RSRC2, RSRP1, RSU1, RTBDN, RTCA, RTF1,
RTF2, RTKN, RTKN2, RTL10, RTL8C, RTN2, RTN3, RTN4, RTN4IP1, RTRAF, RUBCN, RUFY1, RUFY4, RUMY1, RUMY2, RUNDC3A, RUNDC3B, RUSF1, RUSF1-DT, RUVBL1, RUVBL2, RWDD2A, RWDD2B, RWDD4, RXFP4,
RXRB, S100A1, S100A10, S100A11, S100A13, S100A14, S100A16, S100A4, S100P, S100PBP, SAC3D1, SACK1D, SACK1G, SACM1L, SAE1, SAFB, SAFB2, SALL1, SAMD10, SAMD15, SAMD3, SAMD4A, SAMD4B, SAMD8, SAMHD1,
SAMM50, SAMTOR, SANBR, SAP130, SAP18, SAP30, SAP30-DT, SAP30BP, SAP30L, SAP30L-AS1, SAPCD2, SAR1A, SARAF, SARDH, SARNP, SARS1, SARS2, SART1, SASH1, SAT1, SAT1-DT, SAT2, SATB2, SAV1, SAXO1,
SAXO6, SAYSD1, SBDS, SBDSP1, SBF1, SBNO1, SBNO1-AS1, SBNO2, SC5D, SCAANT1, SCAF1, SCAF11, SCAF4, SCAI, SCAMP1, SCAMP1-AS1, SCAMP4, SCAMP5, SCAND1, SCAND3, SCAND3-AS1, SCAP, SCAPER, SCARB1, SCARNA16,
SCARNA2, SCAT1, SCAT8, SCD, SCFD1, SCFD2, SCG3, SCGN, SCIRT, SCLT1, SCLY, SCMH1-DT, SCML1, SCML2, SCN2A, SCN9A, SCNN1G, SCO1, SCO2, SCOC, SCP2, SCPEP1, SCRIB, SCRN2, SCRT1,
SCTR-AS1, SCYL1, SCYL2, SCYL3, SDAD1, SDAD1P1, SDC1, SDC2, SDC4, SDCBP, SDCBP2, SDCBP2-AS1, SDE2, SDF2L1, SDF4, SDHA, SDHAF1, SDHAF2, SDHAF3, SDHAF4, SDHAP1, SDHAP2, SDHAP3, SDHAP4, SDHB,
SDHC, SDHD, SDK1, SDR39U1, SEC11A, SEC11C, SEC13, SEC14L1, SEC14L2, SEC14L5, SEC1P, SEC22A, SEC22C, SEC23A, SEC23A-AS1, SEC23B, SEC23IP, SEC24A, SEC24B, SEC24B-AS1, SEC24C, SEC24D, SEC31A, SEC61A1, SEC61B,
SEC61G, SEC61G-DT, SEC62, SEC63, SECISBP2, SECISBP2L, SEL1L, SELENBP1, SELENOF, SELENOH, SELENOI, SELENOM, SELENOO, SELENOP, SELENOS, SELENOT, SELENOW, SEM1, SEMA3B, SEMA3G, SEMA4B, SEMA4C, SEMA4F, SEMA4G, SEMA6A,
SEMA6A-AS1, SEMA6C, SEMA7A, SENP6, SENP7, SEPSECS, SEPTIN1, SEPTIN10, SEPTIN11, SEPTIN2, SEPTIN7, SEPTIN7-DT, SEPTIN7P13, SEPTIN7P2, SEPTIN7P9, SEPTIN8, SEPTIN9, SERAC1, SERBP1, SERF2, SERINC1, SERINC3, SERINC4, SERINC5, SERP1,
SERPINA1, SERPINA10, SERPINA11, SERPINA3, SERPINA4, SERPINA5, SERPINA6, SERPINA7, SERPINB1, SERPINB6, SERPINB9, SERPINC1, SERPIND1, SERPINE1, SERPINF1, SERPINF2, SERPINH1, SERPINI1, SERTAD1, SERTAD2, SERTAD3, SERTAD3-AS1, SESN1, SESN2, SESN3,
SET, SETBP1, SETBP1-DT, SETD1A, SETD1B, SETD2, SETD3, SETD5, SETD6, SETD9, SETDB1, SETDB2, SETMAR, SETX, SEZ6, SEZ6L2, SF1, SF3A1, SF3A2, SF3A3, SF3B1, SF3B2, SF3B3, SF3B4, SF3B5,
SF3B6, SFI1, SFN, SFPQ, SFR1, SFT2D3, SFXN3, SFXN5, SGCE, SGF29, SGK1, SGK2, SGMS1, SGO1, SGO2, SGSM2, SGSM3, SGTA, SGTB, SH2B1, SH2B3, SH2D3C, SH2D6, SH3BGR, SH3BGRL2,
SH3BGRL3, SH3BP1, SH3BP2, SH3BP4, SH3BP5L, SH3D19, SH3GL1, SH3GLB1, SH3KBP1, SH3PXD2A, SH3PXD2B, SH3RF2, SH3TC1, SH3YL1, SHANK2, SHARPIN, SHB, SHBG, SHC1, SHCBP1, SHF, SHFL, SHH, SHISA5, SHKBP1,
SHLD2, SHLD3, SHMT1, SHOC2, SHPK, SHPRH, SHROOM1, SIAE, SIAH1, SIAH2, SIDT2, SIGIRR, SIGMAR1, SIKE1, SIL1, SIN3A, SIN3B, SINHCAF, SIPA1L1, SIPA1L3, SIRAL1, SIRAL2, SIRT1, SIRT2, SIRT4,
SIRT5, SIRT6, SIRT7, SIVA1, SIX1, SIX4, SIX5, SKA1, SKA2, SKA3, SKAP2, SKI, SKIC2, SKIC3, SKIDA1, SKP1, SKP2, SLAIN2, SLBP, SLC10A3, SLC10A7, SLC11A2, SLC12A1, SLC12A4, SLC12A5,
SLC12A5-AS1, SLC12A6, SLC12A7, SLC12A9, SLC12A9-AS1, SLC13A3, SLC13A5, SLC15A4, SLC16A1, SLC16A10, SLC16A13, SLC16A3, SLC16A5, SLC17A1, SLC17A5, SLC17A9, SLC19A2, SLC1A4, SLC1A5, SLC20A1, SLC22A10, SLC22A11, SLC22A23, SLC22A31, SLC22A4,
SLC22A9, SLC23A1, SLC23A2, SLC24A1, SLC25A1, SLC25A10, SLC25A12, SLC25A13, SLC25A14, SLC25A16, SLC25A17, SLC25A19, SLC25A20, SLC25A22, SLC25A23, SLC25A25, SLC25A26, SLC25A28, SLC25A29, SLC25A3, SLC25A30, SLC25A32, SLC25A33, SLC25A35, SLC25A36,
SLC25A37, SLC25A4, SLC25A42, SLC25A44, SLC25A45, SLC25A46, SLC25A47, SLC25A5, SLC25A5-AS1, SLC25A6, SLC26A2, SLC26A6, SLC27A5, SLC28A1, SLC28A2-AS1, SLC29A1, SLC2A1, SLC2A1-DT, SLC2A11, SLC2A13, SLC2A14, SLC2A2, SLC2A3, SLC2A4, SLC2A4RG,
SLC2A6, SLC2A8, SLC2A9, SLC2A9-AS1, SLC30A1, SLC30A10, SLC30A5, SLC30A6, SLC30A6-DT, SLC30A7, SLC30A9, SLC31A1, SLC31A2, SLC33A1, SLC34A1, SLC35A1, SLC35A2, SLC35A3, SLC35A4, SLC35B1, SLC35B3, SLC35B4, SLC35C1, SLC35D2, SLC35D4,
SLC35E1, SLC35E2B, SLC35E3, SLC35F5, SLC35F6, SLC35G2, SLC36A1, SLC37A2, SLC37A3, SLC37A4, SLC38A1, SLC38A10, SLC38A12, SLC38A2, SLC38A2-AS1, SLC38A4-AS1, SLC38A6, SLC38A9, SLC39A1, SLC39A10, SLC39A11, SLC39A13, SLC39A14, SLC39A3, SLC39A4,
SLC39A5, SLC39A6, SLC39A7, SLC39A8, SLC39A9, SLC3A2, SLC40A1, SLC41A1, SLC41A3, SLC43A1, SLC43A2, SLC44A1, SLC44A4, SLC45A4, SLC46A1, SLC49A3, SLC49A4, SLC4A11, SLC4A1AP, SLC4A2, SLC4A7, SLC50A1, SLC51B, SLC52A2, SLC5A2,
SLC5A3, SLC5A4-AS1, SLC5A6, SLC5A9, SLC60A1, SLC60A2, SLC60A2-DT, SLC61A1, SLC66A1, SLC66A2, SLC66A3, SLC67A2, SLC68A1, SLC6A11, SLC6A12, SLC6A13, SLC6A14, SLC6A6, SLC6A8, SLC71A1, SLC71A2, SLC75A1, SLC7A11, SLC7A2, SLC7A5,
SLC7A6, SLC7A6OS, SLC7A7, SLC8A2, SLC8B1, SLC9A1, SLC9A3-OT1, SLC9A5, SLC9A6, SLC9B1, SLC9D1, SLCO2B1, SLCO4A1, SLCO4A1-AS1, SLCO4C1, SLF2, SLFN5, SLIRP, SLK, SLMAP, SLTM, SLU7, SLX4, SLX4IP, SLX9,
SMAD2, SMAD4, SMAD5, SMAD6, SMAD7, SMAP1, SMAP2, SMARCA1, SMARCA2, SMARCA4, SMARCA5, SMARCAD1, SMARCAD1-DT, SMARCAL1, SMARCB1, SMARCC1, SMARCC2, SMARCD1, SMARCD2, SMC1A, SMC2, SMC3, SMC4, SMC5, SMG1,
SMG1P3, SMG1P5, SMG5, SMG6, SMG8, SMG9, SMIM1, SMIM12, SMIM13, SMIM14, SMIM14-DT, SMIM15, SMIM2-AS1, SMIM20, SMIM24, SMIM26, SMIM29, SMIM30, SMIM5, SMIM7, SMLR1, SMNDC1, SMO, SMOC1, SMOX,
SMPD3, SMPD4, SMPDL3B, SMS, SMTN, SMU1, SMURF2, SMYD3, SMYD5, SNAI1, SNAI3-AS1, SNAP23, SNAP25-AS1, SNAP29, SNAP47, SNAPC1, SNAPC2, SNAPC3, SNAPC4, SNAPIN, SND1, SNED1, SNF8, SNHG1, SNHG10,
SNHG11, SNHG12, SNHG16, SNHG17, SNHG19, SNHG20, SNHG21, SNHG25, SNHG29, SNHG3, SNHG31, SNHG32, SNHG33, SNHG4, SNHG5, SNHG7, SNHG8, SNIP1, SNORA13, SNORA14B, SNORA16A, SNORA21, SNORA24, SNORA26, SNORA50C,
SNORA57, SNORA78, SNORC, SNORD101, SNORD104, SNORD118, SNORD12C, SNORD13, SNORD15A, SNORD1C, SNORD25, SNORD26, SNORD27, SNORD3D, SNORD3J, SNORD42B, SNORD43, SNORD45C, SNORD46, SNORD48, SNORD49A, SNORD54, SNORD55, SNORD58B, SNORD59A,
SNORD60, SNORD84, SNORD95, SNRK, SNRNP25, SNRNP27, SNRNP35, SNRNP40, SNRNP48, SNRPA, SNRPA1, SNRPA1-DT, SNRPB, SNRPB2, SNRPC, SNRPD1, SNRPD2, SNRPE, SNRPG, SNRPN, SNTA1, SNTB2, SNTG1, SNU13, SNUPN,
SNURF, SNW1, SNX1, SNX10, SNX11, SNX12, SNX13, SNX17, SNX18, SNX22, SNX25, SNX27, SNX29, SNX3, SNX30, SNX30-DT, SNX4, SNX5, SNX6, SNX7, SNX8, SNX9, SOAT1, SOCS1, SOCS3,
SOCS3-DT, SOCS4, SOCS5, SOCS7, SOD1, SOD2, SON, SORBS1, SORBS3, SORD, SORD2P, SORL1, SORT1, SOS1, SOS2, SOWAHC, SOX12, SOX13, SOX18, SOX2, SOX2-OT, SOX6, SOX9, SOX9-AS1, SP1,
SP140L, SP2, SP3, SP5, SP6, SPA17, SPACA5, SPACA6, SPAG1, SPAG16, SPAG4, SPAG5, SPAG7, SPAG8, SPAG9, SPART, SPAST, SPATA13, SPATA2, SPATA20, SPATA24, SPATA2L, SPATA33, SPATA4, SPATA7,
SPATC1L, SPATS2L, SPC24, SPC25, SPCS2, SPCS3, SPDL1, SPDYC, SPECC1, SPEF2, SPEN, SPESP1, SPG11, SPG21, SPHK1, SPHK2, SPICE1, SPIDR, SPIN2B, SPIN3, SPIN4, SPINDOC, SPIRE2, SPMIP10, SPMIP6,
SPNS1, SPOCD1, SPOCK2, SPON2, SPOP, SPOUT1, SPP1, SPPL2B, SPPL3, SPRED2, SPRING1, SPRY1, SPRY2, SPRY4, SPRYD3, SPRYD4, SPRYD7, SPSB1, SPSB3, SPTAN1, SPTBN1, SPTBN4, SPTLC1, SPTLC2, SPTSSA,
SPTY2D1, SQLE, SQLE-DT, SQOR, SQSTM1, SRA1, SRARP, SRBD1, SRC, SRCAP, SRCIN1, SRD5A1, SRD5A3-AS1, SREBF1, SRF, SRFBP1, SRGAP1, SRGAP2, SRGAP2C, SRGAP3, SRM, SRP14, SRP14-DT, SRP19, SRP54,
SRP68, SRP72, SRP72P2, SRPK1, SRPRA, SRPRB, SRRD, SRRM1, SRRM3, SRRM5, SRRT, SRSF1, SRSF10, SRSF11, SRSF2, SRSF3, SRSF4, SRSF5, SRSF6, SRSF7, SRSF8, SRSF9, SRXN1, SS18L1, SS18L2,
SSB, SSBP1, SSBP3, SSC4D, SSH2, SSNA1, SSR1, SSR2, SSR3, SSR4, SSR4P1, SSTR5, SSTR5-AS1, SSU72, SSU72-AS1, SSUH2, ST13, ST20, ST20-MTHFS, ST3GAL1, ST3GAL3, ST3GAL6, ST6GAL1, ST6GALNAC6, ST7L,
STAG1, STAG1-DT, STAG2, STAG3, STAG3L3, STAG3L4, STAG3L5P, STAM2, STAP2, STARD10, STARD13, STARD3, STARD4, STARD5, STARD6, STARD7, STARD9, STAT1, STAT2, STAT3, STAT4, STAT4-AS1, STAT5B, STAT6, STAU1,
STAU2, STC2, STEAP2, STEAP2-AS1, STEEP1, STIL, STIM1, STIM2, STIM2-AS1, STIMATE, STIMATE-MUSTN1, STIP1, STK11, STK11IP, STK16, STK17A, STK17B, STK25, STK26, STK3, STK32C, STK35, STK38, STK38L, STK4,
STK4-DT, STK40, STKLD1, STMN1, STMN3, STMP1, STOM, STOML1, STOML2, STOX2, STPG1, STRADA, STRADB, STRAP, STRIP1, STRIP2, STRN, STRN3, STRN4, STT3A, STT3A-AS1, STUB1, STUM, STX10, STX12,
STX16, STX16-NPEPL1, STX18, STX18-AS1, STX1B, STX5, STX5-DT, STX6, STX7, STX8, STXBP1, STXBP2, STXBP3, STXBP4, STXBP5-AS1, STXBP5L, STYX, STYXL1, SUB1, SUCLA2, SUCLA2-AS1, SUDS3, SUFU, SUGCT, SUGP1,
SUGP2, SUGT1, SUGT1-DT, SUGT1P4-STRA6LP, SUGT1P4-STRA6LP-CCDC180, SULT1A1, SULT1A2, SULT2A1, SULT6B1, SUMF2, SUMO1, SUMO3, SUN1, SUN2, SUN3, SUOX, SUPT20H, SUPT3H, SUPT5H, SUPT7L, SUPV3L1, SURF1, SURF2, SURF4, SURF6,
SUSD3, SUSD6, SUV39H2, SV2A, SVIL, SVIL-AS1, SVIP, SVOP, SWI5, SWSAP1, SWT1, SYAP1, SYBU, SYCE3, SYDE2, SYF2, SYMPK, SYN1, SYNCRIP, SYNDIG1L, SYNE4, SYNGR2, SYNJ1, SYNJ2BP, SYNJ2BP-COX16,
SYNM, SYNRG, SYP, SYS1, SYS1-DBNDD2, SYT11, SYT14, SYT4, SYT7, SYT8, SYT9-AS1, SYTL1, SYVN1, SZRD1, SZT2, TAB1, TAB2, TAB3, TACC3, TACO1, TACR1-AS1, TADA2A, TADA2B, TADA3, TAF1,
TAF10, TAF11, TAF12, TAF13, TAF15, TAF1A, TAF1A-AS1, TAF1B, TAF1C, TAF1D, TAF2, TAF3, TAF4, TAF4B, TAF5, TAF6L, TAF8, TAF9, TAF9B, TAFA2, TAFA5, TAFAZZIN, TAGAP-AS1, TAGLN2, TALDO1,
TAMM41, TANC1, TANGO2, TANK, TAOK1, TAOK2, TAOK3, TAP2, TAPBPL, TARDBP, TARS1, TARS2, TARS3, TAS1R1, TASOR, TASOR2, TAT-AS1, TATDN1, TATDN2, TATDN3, TAX1BP1, TAX1BP1-AS1, TAX1BP3, TBC1D10A, TBC1D10B,
TBC1D12, TBC1D13, TBC1D16, TBC1D19, TBC1D20, TBC1D22A, TBC1D22B, TBC1D23, TBC1D2B, TBC1D31, TBC1D5, TBC1D8, TBC1D8-AS1, TBC1D8B, TBC1D9, TBC1D9B, TBCA, TBCB, TBCC, TBCCD1, TBCD, TBCEL, TBCK, TBL1X, TBL2,
TBP, TBPL1, TBX2, TBX21, TBX6, TCAF1, TCAIM, TCAP, TCEA1, TCEA2, TCEAL4, TCEAL8, TCEANC2, TCERG1, TCF12, TCF19, TCF25, TCF3, TCF7, TCF7L2, TCFL5, TCHP, TCIM, TCIRG1, TCOF1,
TCP1, TCP11L1, TCP11L2, TCTA, TCTN1, TCTN3, TDG, TDP1, TDP2, TDRD3, TDRKH, TDRKH-AS1, TDRP, TEAD1, TEAD2, TEAD3, TEAD4, TECPR2, TECR, TEDC1, TEDC2, TEFM, TELO2, Telomerase-vert, TEN1,
TEN1-CDK3, TENM4, TENT4B, TENT5A, TENT5B, TENT5C, TENT5C-DT, TERC, TERF1, TERF2, TESC, TESK1, TESK2, TET1, TET2, TET3, TEX10, TEX14, TEX19, TEX2, TEX22, TEX264, TEX38, TF, TFAM,
TFB1M, TFB2M, TFCP2, TFDP1, TFDP2, TFE3, TFEB, TFF3, TFG, TFIP11, TFIP11-DT, TFPI, TFR2, TFRC, TGDS, TGFB1, TGFBI, TGFBR1, TGFBR2, TGFBR3, TGIF1, TGIF2, TGILR, TGM2, TGM5,
TGOLN2, TGS1, THADA, THAP1, THAP11, THAP12, THAP2, THAP4, THAP5, THAP6, THAP7, THAP7-AS1, THAP9, THAP9-AS1, THBS1, THBS3, THBS4, THEM4, THEM6, THG1L, THOC1, THOC2, THOC5, THOP1, THPO,
THRB, THTPA, THUMPD1, THUMPD3, THUMPD3-AS1, THYN1, TIA1, TIAL1, TICAM1, TICRR, TIFA, TIGAR, TIGD1, TIGD2, TIGD5, TIGD6, TIMCC, TIMELESS, TIMM10, TIMM10B, TIMM13, TIMM17A, TIMM17B, TIMM21, TIMM23,
TIMM23B, TIMM29, TIMM44, TIMM50, TIMM8B, TIMM9, TIMP2, TIMP3, TINAGL1, TINF2, TIPARP, TIPE1, TIPIN, TIRAP, TJAP1, TJP2, TJP3, TK1, TK2, TKFC, TKT, TLCD1, TLCD3B, TLCD5, TLDC2,
TLE1, TLE1-DT, TLE2, TLE3, TLE4, TLE6, TLK1, TLK2, TLL2, TLN1, TLNRD1, TM2D1, TM2D2, TM2D3, TM4SF1, TM4SF1-AS1, TM4SF19-AS1, TM4SF5, TM7SF2, TM9SF2, TM9SF4, TMA16, TMA7, TMBIM1, TMBIM6,
TMC6, TMC7, TMC8, TMCC1, TMCC1-DT, TMCO1, TMCO4, TMCO6, TMED10, TMED2, TMED4, TMED5, TMED6, TMED7, TMED7-TICAM2, TMED8, TMED9, TMEM101, TMEM102, TMEM106A, TMEM106C, TMEM11, TMEM11-DT, TMEM115, TMEM116,
TMEM120A, TMEM120B, TMEM126A, TMEM126B, TMEM127, TMEM128, TMEM129, TMEM131, TMEM131L, TMEM134, TMEM135, TMEM138, TMEM140, TMEM141, TMEM144, TMEM147, TMEM147-AS1, TMEM14A, TMEM14B, TMEM14B-DT, TMEM14C, TMEM150A, TMEM150B, TMEM160, TMEM161A,
TMEM161B, TMEM161B-DT, TMEM165, TMEM167A, TMEM167B, TMEM167B-DT, TMEM169, TMEM170B, TMEM175, TMEM177, TMEM179, TMEM179B, TMEM18, TMEM181, TMEM182, TMEM183A, TMEM184A, TMEM184C, TMEM191A, TMEM191B, TMEM191C, TMEM192, TMEM198, TMEM198B, TMEM200A,
TMEM201, TMEM203, TMEM205, TMEM208, TMEM209, TMEM212, TMEM214, TMEM216, TMEM217, TMEM219, TMEM222, TMEM223, TMEM230, TMEM231, TMEM232, TMEM237, TMEM242, TMEM243, TMEM245, TMEM248, TMEM250, TMEM255A, TMEM256, TMEM258, TMEM259,
TMEM260, TMEM263, TMEM267, TMEM30A-DT, TMEM33, TMEM35B, TMEM37, TMEM38A, TMEM39A, TMEM39B, TMEM41A, TMEM42, TMEM43, TMEM44, TMEM45A, TMEM45B, TMEM50A, TMEM50B, TMEM51, TMEM51-AS1, TMEM52, TMEM53, TMEM59, TMEM60, TMEM62,
TMEM63A, TMEM63B, TMEM64, TMEM65, TMEM68, TMEM69, TMEM70, TMEM79, TMEM82, TMEM86B, TMEM87A, TMEM87B, TMEM8B, TMEM9, TMEM91, TMEM94, TMEM97, TMEM98, TMF1, TMLHE, TMOD3, TMPO, TMPOP2, TMPPE, TMPRSS9,
TMSB10, TMSB4XP4, TMT1A, TMT1B, TMTC2, TMTC3, TMTC4, TMUB2, TMX3, TMX4, TNFAIP1, TNFAIP3, TNFAIP8, TNFRSF10A, TNFRSF10A-DT, TNFRSF10B, TNFRSF10C, TNFRSF10D, TNFRSF12A, TNFRSF19, TNFRSF1A, TNFRSF21, TNFSF10, TNFSF13, TNFSF4,
TNFSF9, TNIP1, TNK1, TNK2, TNKS, TNKS2, TNKS2-DT, TNNC1, TNNI2, TNNT1, TNPO1, TNPO3, TNRC18, TNRC6A, TNRC6B, TNRC6C, TNRC6C-AS1, TNS1, TNS2, TNS2-AS1, TNS3, TNS4, TOB1, TOB1-AS1, TOB2,
TOE1, TOGARAM1, TOM1, TOM1L1, TOM1L2, TOMM20, TOMM22, TOMM34, TOMM40, TOMM40L, TOMM5, TOMM6, TOMM7, TOMM70, TONSL, TOP1, TOP1MT, TOP2A, TOP2B, TOP3B, TOPORS, TOR1A, TOR1AIP2, TOR1B, TOR3A,
TOR4A, TOX3, TOX4, TP53, TP53BP1, TP53I13, TP53I3, TP53INP1, TP53RK, TP53TG1, TPCN1, TPCN2, TPD52, TPD52L2, TPH2, TPI1, TPI1P2, TPK1, TPM1, TPM3, TPM3P9, TPM4, TPMT, TPP1, TPP2,
TPRA1, TPRG1L, TPRKB, TPRN, TPST1, TPT1, TPX2, TRA2A, TRA2B, TRABD-AS1, TRADD, TRAF1, TRAF2, TRAF3IP2-AS1, TRAF4, TRAF6, TRAF7, TRAFD1, TRAIP, TRAK1, TRAK2, TRAP1, TRAPPC1, TRAPPC11, TRAPPC12,
TRAPPC13, TRAPPC14, TRAPPC2, TRAPPC2B, TRAPPC2L, TRAPPC3, TRAPPC4, TRAPPC5, TRAPPC6A, TRAPPC6B, TRAPPC8, TRAPPC9, TRAV41, TRBV20-1, TRCR1, TREX1, TRGV7, TRIB1, TRIB3, TRIM11, TRIM13, TRIM15, TRIM17, TRIM2, TRIM21,
TRIM23, TRIM24, TRIM25, TRIM26, TRIM27, TRIM28, TRIM32, TRIM33, TRIM35, TRIM36, TRIM37, TRIM38, TRIM39, TRIM4, TRIM41, TRIM44, TRIM47, TRIM5, TRIM50, TRIM52, TRIM62, TRIM65, TRIM67, TRIM69, TRIM74,
TRIM8, TRIO, TRIP10, TRIP11, TRIP4, TRIQK, TRIR, TRIT1, TRMO, TRMT1, TRMT10A, TRMT10B, TRMT10C, TRMT11, TRMT1L, TRMT2A, TRMT2B, TRMT44, TRMT5, TRMT6, TRMT61B, TRMU, TRNAU1AP, TRNP1, TRNT1,
TROAP, TRPC4AP, TRPM4, TRPM7, TRPT1, TRPV3, TRRAP, TRUB1, TRUB2, TSACC, TSC1, TSC2, TSC22D1, TSC22D1-AS1, TSC22D2, TSC22D3, TSC22D4, TSEN15, TSEN2, TSEN34, TSEN54, TSFM, TSGA10, TSHR, TSHZ1,
TSKU, TSKU-AS1, TSLIG1, TSLIG2, TSLIG3B, TSLIG3C, TSN, TSNAX, TSNAX-DISC1, TSNAX-DT, TSNAXIP1, TSPAN1, TSPAN10, TSPAN13, TSPAN17, TSPAN3, TSPAN31, TSPAN4, TSPEAR-AS1, TSPO, TSPYL1, TSPYL2, TSPYL4, TSR1, TSR2,
TSR3, TSSC4, TSSK6, TST, TSTD2, TTBK2, TTC1, TTC12, TTC12-DT, TTC13, TTC14, TTC14-DT, TTC17, TTC19, TTC21A, TTC21B, TTC23, TTC23L, TTC23L-AS1, TTC27, TTC28-AS1, TTC3, TTC31, TTC32, TTC38,
TTC39A, TTC39B, TTC39C, TTC4, TTC41P, TTC6, TTC7A, TTC9C, TTF1, TTF2, TTI1, TTI2, TTK, TTL, TTLL1, TTLL11, TTLL12, TTLL13, TTLL4, TTLL5, TTPAL, TTR, TTYH1, TTYH3, TUBA1B,
TUBA1C, TUBA3FP, TUBA4A, TUBB, TUBB2A, TUBB2B, TUBB3, TUBB4B, TUBD1, TUBE1, TUBG1, TUBG2, TUBGCP3, TUBGCP4, TUBGCP5, TUBGCP6, TUFM, TUFT1, TULP3, TUSC2, TUT1, TUT4, TUT7, TVP23B, TVP23C,
TVP23C-CDRT4, TWF2, TWF2-DT, TWNK, TWSG1, TWSG1-DT, TXLNA, TXLNG, TXLNGY, TXN, TXN2, TXNDC11, TXNDC12, TXNDC15, TXNDC16, TXNDC17, TXNDC5, TXNDC9, TXNIP, TXNL1, TXNL4A, TXNL4B, TXNRD1, TXNRD2, TYK2,
TYMP, TYMS, TYRO3, TYSND1, TYW1, TYW1B, TYW3, TYW5, TZMP1, U2AF1L4, U2AF2, U2SURP, U2SURP-AS1, U47924.2, U8, U91324.1, UACA, UAP1, UBA1, UBA2, UBA3, UBA52, UBA6, UBA6-DT, UBA7,
UBAC1, UBAC2, UBAC2-AS1, UBALD1, UBALD2, UBAP1, UBAP2, UBAP2L, UBB, UBC, UBE2A, UBE2B, UBE2D1, UBE2D2, UBE2D3, UBE2E1, UBE2E3, UBE2F, UBE2F-SCLY, UBE2G1, UBE2G2, UBE2H, UBE2I-AS1, UBE2J1, UBE2J2,
UBE2L3, UBE2M, UBE2N, UBE2O, UBE2Q1, UBE2Q2, UBE2Q2P1, UBE2R2, UBE2S, UBE2T, UBE2V1, UBE2V1P4, UBE2V2, UBE2W, UBE2Z, UBE3B, UBE3D, UBE4A, UBE4B, UBFD1, UBL5, UBL7, UBL7-DT, UBN1, UBN2,
UBOX5, UBP1, UBQLN1, UBQLN1-AS1, UBQLN4, UBR1, UBR2, UBR3, UBR4, UBR5, UBR7, UBTD1, UBTF, UBXN11, UBXN2A, UBXN2B, UBXN4, UBXN6, UBXN7, UBXN7-AS1, UCHL5, UCK1, UCK2, UCKL1, UCP2,
UEVLD, UFC1, UFD1, UFD1-AS1, UFL1, UFSP1, UFSP2, UGDH, UGDH-AS1, UGGT1, UGGT2, UGP2, UGT2A3, UGT2B10, UGT2B4, UGT2B7, UHMK1, UHRF1, UHRF2, UIMC1, ULK1, ULK4, UMAD1, UMPS, UNC119B,
UNC13A, UNC13B, UNC13D, UNC45A, UNC50, UNC79, UNC80, UNC93A, UNC93B1, UNK, UNKL, UNKL-AS1, UPF1, UPF3A, UPF3B, UPK2, UPP2, UPP2-IT1, UPRT, UQCC1, UQCC2, UQCC3, UQCC4, UQCC5, UQCC6,
UQCR10, UQCR11, UQCRB, UQCRC1, UQCRC2, UQCRFS1-DT, UQCRH, UQCRQ, URB1, URGCP, URI1, URM1, UROD, UROS, USB1, USE1, USF1, USF2, USF3, USH1G, USO1, USP1, USP10, USP11, USP13,
USP14, USP15, USP16, USP18, USP2, USP2-AS1, USP20, USP22, USP24, USP27X, USP27X-DT, USP28, USP3, USP30, USP31, USP32, USP33, USP34, USP34-DT, USP36, USP37, USP38, USP38-DT, USP39, USP4,
USP40, USP42, USP43, USP45, USP47, USP48, USP5, USP53, USP54, USP6NL, USP7, USP8, USP9X, USPL1, UTP11, UTP14A, UTP15, UTP20, UTP23, UTP25, UTP3, UTP4, UTRN, UTS2B, UVRAG,
UVSSA, UXS1, VAC14, VAMP1, VAMP4, VAMP7, VAMP8, VAPA, VAPB, VARS1, VARS2, VASH2, VASN, VASP, VAT1, VAV3, VAX2, VBP1, VCF1, VCL, VCPIP1, VCPKMT, VDAC1, VDAC3, VEGFA,
VEGFD, VESTAR, VEZF1, VEZT, VGF, VGLL4, VHL, VIL1, VIPAS39, VIRMA, VIRMA-DT, VKORC1, VLDLR, VLDLR-AS1, VMA12, VMA22, VMP1, VNN3P, VPS11, VPS13B, VPS13B-DT, VPS16, VPS18, VPS25, VPS26A,
VPS26B, VPS26C, VPS28, VPS29, VPS33A, VPS33B, VPS33B-DT, VPS36, VPS37A, VPS37B, VPS37D, VPS39, VPS41, VPS45, VPS4A, VPS4B, VPS50, VPS51, VPS52, VPS53, VPS72, VPS8, VRK1, VRK2, VRTN,
VSIG10, VSIG10L, VSIR, VSNL1, VTI1A, VTN, VTRNA1-1, VTRNA1-2, VTRNA1-3, VWA5A, VWA5B2, VWA7, VWA8, VWA8-AS1, VWC2L, VWCE, WAC, WAPL-DT, WARS1, WARS2, WARS2-AS1, WAS, WASF1, WASF2, WASH2P,
WASHC2A, WASHC2C, WASHC2FP, WASHC3, WASHC4, WASHC5, WBP1, WBP11, WBP2, WBP4, WDCP, WDFY1, WDFY2, WDFY3, WDFY3-AS2, WDHD1, WDPCP, WDR1, WDR11, WDR11-DT, WDR12, WDR18, WDR19, WDR20, WDR24,
WDR25, WDR26, WDR27, WDR3, WDR31, WDR33, WDR35, WDR35-DT, WDR36, WDR37, WDR4, WDR43, WDR45, WDR45B, WDR46, WDR47, WDR48, WDR5, WDR53, WDR54, WDR55, WDR59, WDR5B, WDR5B-DT, WDR6,
WDR70, WDR73, WDR74, WDR75, WDR77, WDR81, WDR82, WDR83, WDR87, WDR89, WDR90, WDR93, WDSUB1, WDTC1, WEE1, WEE2-AS1, WFDC3, WFIKKN1, WFS1, WHAMM, WHR1, WHRN, WIPF2, WIPI1, WIPI2,
WNK1, WNK4, WNT10A, WNT11, WNT9B, WRAP53, WRAP73, WRNIP1, WSB1, WSB2, WTAP, WTIP, WWC1, WWC2, WWC2-AS2, WWC3, WWOX, WWP1, WWP2, WWTR1, WWTR1-AS1, XBP1, XIAP, XKR9, XPA,
XPC, XPNPEP1, XPNPEP3, XPO1, XPO5, XPO6, XPOT, XPOTP1, XPR1, XRCC2, XRCC3, XRCC4, XRCC5, XRCC6, XRN1, XRN2, XRRA1, XTBD1, XXYLT1, XYLB, YAF2, YAP1, YARS1, YARS2, YBEY,
YBX1, YBX3, YDJC, YES1, YIF1A, YIF1B, YIPF1, YIPF2, YIPF3, YIPF5, YIPF6, YIPF7, YJU2, YJU2B, YKT6, YLPM1, YME1L1, YOD1, YPEL1, YPEL2, YPEL3, YPEL3-DT, YPEL5, YRDC, YTHDC1,
YTHDC2, YTHDF1, YTHDF3, YWHAB, YWHAE, YWHAH, YWHAQ, YWHAZ, YY1, Y_RNA, Z82244.2, Z93241.1, Z93930.2, Z93930.3, Z94721.1, Z97653.1, Z98752.4, Z99572.1, ZAR1L, ZBBX, ZBED11, ZBED3-AS1, ZBED5, ZBED5-AS1, ZBED6,
ZBED8, ZBED8L, ZBTB1, ZBTB10, ZBTB11-AS1, ZBTB12, ZBTB14, ZBTB17, ZBTB20, ZBTB22, ZBTB24, ZBTB25, ZBTB26, ZBTB33, ZBTB35, ZBTB37, ZBTB38, ZBTB4, ZBTB40, ZBTB41, ZBTB42, ZBTB43, ZBTB45, ZBTB48, ZBTB49,
ZBTB5, ZBTB7A, ZBTB7B, ZBTB9, ZC2HC1A, ZC2HC1C, ZC3H10, ZC3H11A, ZC3H12A, ZC3H12D, ZC3H13, ZC3H14, ZC3H15, ZC3H18, ZC3H3, ZC3H4, ZC3H6, ZC3H7A, ZC3H8, ZC3HAV1, ZC3HC1, ZCCHC10, ZCCHC17, ZCCHC2, ZCCHC4,
ZCCHC7, ZCCHC8, ZCCHC9, ZCRB1, ZCWPW1, ZDHHC1, ZDHHC11, ZDHHC12, ZDHHC14, ZDHHC16, ZDHHC17, ZDHHC20, ZDHHC24, ZDHHC3, ZDHHC4, ZDHHC6, ZDHHC9, ZER1, ZFAND1, ZFAND2A, ZFAND2A-DT, ZFAND3, ZFAND3-DT, ZFAND4, ZFAND5,
ZFAND6, ZFAS1, ZFC3H1, ZFHX2, ZFHX3, ZFHX3-AS1, ZFP14, ZFP30, ZFP36, ZFP36L1, ZFP36L2, ZFP37, ZFP41, ZFP62, ZFP69, ZFP69B, ZFP90, ZFP91, ZFPL1, ZFPM1, ZFR, ZFTRAF1, ZFYVE1, ZFYVE16, ZFYVE21,
ZFYVE26, ZFYVE27, ZGPAT, ZHX1, ZHX1-C8orf76, ZHX3, ZIK1, ZIM2, ZKSCAN1, ZKSCAN2, ZKSCAN2-DT, ZKSCAN3, ZKSCAN5, ZKSCAN8, ZMAT1, ZMAT2, ZMAT3, ZMAT5, ZMIZ1, ZMIZ1-AS1, ZMPSTE24, ZMYM1, ZMYM2, ZMYM3, ZMYM4,
ZMYM5, ZMYM6, ZMYND12, ZMYND8, ZNF10, ZNF101, ZNF106, ZNF107, ZNF112, ZNF12, ZNF121, ZNF133, ZNF134, ZNF138, ZNF14, ZNF142, ZNF143, ZNF143-AS1, ZNF146, ZNF148, ZNF160, ZNF165, ZNF169, ZNF17, ZNF174,
ZNF18, ZNF182, ZNF184, ZNF185, ZNF189, ZNF19, ZNF195, ZNF20, ZNF200, ZNF202, ZNF205, ZNF207, ZNF211, ZNF212, ZNF213, ZNF213-AS1, ZNF217, ZNF219, ZNF221, ZNF222, ZNF224, ZNF225, ZNF225-AS1, ZNF226, ZNF23,
ZNF230, ZNF230-DT, ZNF234, ZNF24, ZNF248, ZNF25, ZNF25-DT, ZNF250, ZNF251, ZNF252P, ZNF252P-AS1, ZNF253, ZNF254, ZNF256, ZNF26, ZNF260, ZNF263, ZNF266, ZNF268, ZNF271P, ZNF273, ZNF274, ZNF277, ZNF280A, ZNF280B,
ZNF280C, ZNF280D, ZNF281, ZNF282, ZNF283, ZNF284, ZNF285, ZNF286A, ZNF286B, ZNF292, ZNF296, ZNF3, ZNF30, ZNF304, ZNF317, ZNF318, ZNF319, ZNF322, ZNF324, ZNF324B, ZNF326, ZNF331, ZNF333, ZNF335, ZNF337,
ZNF337-AS1, ZNF33A, ZNF34, ZNF341, ZNF341-AS1, ZNF346, ZNF347, ZNF350, ZNF354A, ZNF354B, ZNF362, ZNF367, ZNF37A, ZNF37BP, ZNF383, ZNF384, ZNF385A, ZNF385C, ZNF391, ZNF394, ZNF397, ZNF398, ZNF408, ZNF41, ZNF410,
ZNF414, ZNF416, ZNF417, ZNF419, ZNF420, ZNF425, ZNF426, ZNF426-DT, ZNF43, ZNF430, ZNF431, ZNF432, ZNF433, ZNF433-AS1, ZNF436, ZNF436-AS1, ZNF438, ZNF439, ZNF44, ZNF440, ZNF441, ZNF442, ZNF443, ZNF444, ZNF445,
ZNF449, ZNF451, ZNF460, ZNF460-AS1, ZNF461, ZNF48, ZNF483, ZNF484, ZNF487, ZNF488, ZNF490, ZNF491, ZNF493, ZNF497, ZNF500, ZNF501, ZNF503, ZNF510, ZNF511, ZNF512, ZNF512B, ZNF514, ZNF518A, ZNF519, ZNF524,
ZNF525, ZNF526, ZNF527, ZNF528, ZNF528-AS1, ZNF542P, ZNF543, ZNF544, ZNF546, ZNF547, ZNF549, ZNF550, ZNF551, ZNF552, ZNF554, ZNF555, ZNF556, ZNF557, ZNF559, ZNF559-ZNF177, ZNF561, ZNF561-AS1, ZNF562, ZNF563, ZNF564,
ZNF565, ZNF566, ZNF566-AS1, ZNF567, ZNF569, ZNF56P, ZNF570, ZNF572, ZNF573, ZNF574, ZNF575, ZNF576, ZNF580, ZNF581, ZNF583, ZNF584, ZNF585A, ZNF585B, ZNF587, ZNF587B, ZNF589, ZNF593, ZNF594, ZNF594-DT, ZNF596,
ZNF597, ZNF599, ZNF600, ZNF606, ZNF606-AS1, ZNF607, ZNF608, ZNF609, ZNF611, ZNF614, ZNF616, ZNF621, ZNF622, ZNF623, ZNF624, ZNF625, ZNF626, ZNF627, ZNF629, ZNF638, ZNF639, ZNF644, ZNF646, ZNF649, ZNF652,
ZNF652-AS1, ZNF653, ZNF654, ZNF658, ZNF66, ZNF660, ZNF664, ZNF668, ZNF669, ZNF670, ZNF670-ZNF695, ZNF672, ZNF674, ZNF674-AS1, ZNF675, ZNF680, ZNF682, ZNF684, ZNF687, ZNF687-AS1, ZNF688, ZNF689, ZNF69, ZNF691, ZNF691-DT,
ZNF692, ZNF692-DT, ZNF695, ZNF696, ZNF697, ZNF699, ZNF7, ZNF700, ZNF701, ZNF703, ZNF706, ZNF708, ZNF709, ZNF71, ZNF711, ZNF714, ZNF721, ZNF724, ZNF737, ZNF74, ZNF740, ZNF746, ZNF747, ZNF747-DT, ZNF749,
ZNF75D, ZNF76, ZNF761, ZNF763, ZNF764, ZNF765, ZNF766, ZNF767P, ZNF77, ZNF771, ZNF773, ZNF775, ZNF775-AS1, ZNF776, ZNF778, ZNF778-DT, ZNF780A, ZNF780B, ZNF781, ZNF782, ZNF783, ZNF784, ZNF786, ZNF787, ZNF789,
ZNF790, ZNF791, ZNF792, ZNF799, ZNF8, ZNF8-DT, ZNF8-ERVK3-1, ZNF81, ZNF813, ZNF816, ZNF816-ZNF321P, ZNF818P, ZNF821, ZNF823, ZNF827, ZNF83, ZNF830, ZNF833P, ZNF839, ZNF84, ZNF84-DT, ZNF841, ZNF844, ZNF845, ZNF850,
ZNF850-DT, ZNF852, ZNF862, ZNF865, ZNF878, ZNF891, ZNF90, ZNF91, ZNF92, ZNF93, ZNFX1, ZNG1A, ZNG1E, ZNG1F, ZNHIT1, ZNHIT2, ZNHIT3, ZNHIT6, ZNRD2, ZNRF1, ZNRF3, ZPLD2P, ZRANB2, ZRANB2-DT, ZRSR2,
ZSCAN10, ZSCAN12, ZSCAN16, ZSCAN16-AS1, ZSCAN2, ZSCAN22, ZSCAN25, ZSCAN26, ZSCAN29, ZSCAN30, ZSCAN31, ZSCAN32, ZSCAN5A, ZSCAN5A-AS1, ZSCAN9, ZSWIM1, ZSWIM3, ZSWIM4, ZSWIM6, ZSWIM7, ZSWIM8, ZSWIM9, ZUP1, ZWILCH, ZWINT,
ZYG11B, ZYX, ZZEF1, ZZZ3

Factor: DRAP1 (DR1 associated protein 1)
